SMAD protein complex
Homo sapiens, Gene Ontology annotations

A protein complex that consists of only SMAD proteins; may be homomeric or heteromeric. Heteromeric complexes act as transcription factors while homomeric complexes exist but are transcriptionally inactive. Hetero- versus homotrimerization is largely enthalpy driven.

Identifier: GO:0071141
Synonyms: SMAD complex
Parent terms: is a protein-containing complex
Child terms with annotated genes: homomeric SMAD protein complex (3); heteromeric SMAD protein complex (8)
Aspect: cellular component
Evidence codes: IDA direct assay; IMP mutant phenotype; NAS non-traceable author statement

Genes annotated directly (7):
- HMGA2 (high mobility group AT-hook 2): part of, IDA PMID:18832382
- SMAD1 (SMAD family member 1): part of, NAS PMID:14687659
- SMAD2 (SMAD family member 2): part of, IDA PMID:18832382
- SMAD3 (SMAD family member 3): part of, IDA PMID:18832382; IDA PMID:21947082
- SMAD4 (SMAD family member 4): part of, IMP PMID:10647180; IDA PMID:18832382
- SMAD5 (SMAD family member 5): part of, NAS PMID:14687659
- SMAD9 (SMAD family member 9): part of, NAS PMID:14687659

Further genes annotated to more specific terms (2):
- SMAD6 (SMAD family member 6)
- SMAD7 (SMAD family member 7)
